# microtubule plus end polymerase activity

Organism: Danio rerio
Source: Gene Ontology annotations
Aspect: molecular function
Evidence codes: IEA electronic annotation

Catalysis of the transfer of tubulin dimers to the plus end of a microtubule. The reaction is reversible depending on the availability of dimers.

Genes annotated directly (1):
- ckap5 (cytoskeleton associated protein 5): enables, IEA

Identifier: GO:0061863
Parent terms: is a transferase activity; is a catalytic activity, acting on a protein
